MHC class II protein complex
Xenopus laevis, Gene Ontology annotations

A transmembrane protein complex composed of an MHC class II alpha and MHC class II beta chain, and with or without a bound peptide or polysaccharide antigen.

Identifier: GO:0042613
Parent terms: is a MHC protein complex
Aspect: cellular component
Evidence codes: IEA electronic annotation

Genes annotated directly: part of, IEA (8):
- hla-dra.L (major histocompatibility complex, class II, DR alpha L homeolog)
- mhc2-daa.L (major histocompatibility complex, class II, DA alpha)
- mhc2-daal.L (major histocompatibility complex, class II, DA alpha like L homeolog)
- mhc2-dab.L (major histocompatibility complex, class II, DA beta L homeolog)
- mhc2-dba.L (major histocompatibility complex, class II, DB alpha L homeolog)
- mhc2-dbb.L (major histocompatibility complex, class II, DB beta L homeolog)
- mhc2-dcb.L (major histocompatibility complex, class II, DC beta L homeolog)
- mhc2-dma.S (major histocompatibility complex, class II, DM alpha S homeolog)
